Gene set: Limb ischemia
Species: Homo sapiens
Database: Enrichr library DisGeNET
Set type: genes associated with a disease
Resource: https://www.disgenet.org

Genes (94):
AR, BACH1, IL2RB, IL19, MIR15A, KLK1, F2, PGPEP1, ANGPT1, CXCL8, EZH2, MAPK3, MTHFR, NPPB, NFE2L2, APP, GDE1, NTF3, FGF1, ATXN1, HGF, MIR503, VEGFC, CTNNB1, TNFRSF11B,
CASP3, MYD88, TNFRSF1B, CUX1, PLAU, PRH1, TNF, NPR1, PRH2, AAAS, HIF1A, AKT1, MIR21, PEAR1, NTSR1, FGFR1, KHSRP, MCAM, THBS2, BRCA1, IL1B, GLRX, ITGB5, PER2, EPHB4,
PEX2, NFKB1, S100A1, GABPA, MIR132, SIGLEC7, VEGFA, KDR, BGN, HMOX1, WNT3A, IL10, ELN, ATOX1, EFNB2, SCG2, NOS3, FGF13, MSC, SERPINA4, EDN1, SOAT1, ANGPTL6, CAMP, PSIP1,
TLR2, RAC1, FGF2, TLR4, CASP1, GPI, PRAP1, BDNF, AIF1, EZR, HMGB1, CD151, RAPGEF3, HCLS1, TRERF1, TNFRSF1A, ALOX15, AGGF1, SPP1
